Organism: Mus musculus
Source: Gene Ontology annotations
Aspect: biological process
Evidence codes: IBA biological aspect of ancestor

Genes annotated directly (1):
- Tpk1: involved in, IBA

GO term: thiamine salvage
A process that generates thiamine (vitamin B1) from derivatives of it without de novo synthesis.
Identifier: GO:0036172
Parent terms: is a pyrimidine-containing compound salvage; is a thiamine biosynthetic process
